polydactyly-macrocephaly syndrome
Homo sapiens, GenCC gene-disease validity submissions

Identifier: MONDO:0958227

Genes (1):
- MAX (MYC associated transcriptional regulator X): limited (autosomal dominant, Ambry Genetics); supportive (autosomal dominant, Orphanet) PMID:38141607
